Organism: Homo sapiens
Source: GenCC gene-disease validity submissions

Genes (1):
- LMNA (lamin A/C): supportive (autosomal recessive, Orphanet)

Disease: autosomal recessive Emery-Dreifuss muscular dystrophy
Identifier: MONDO:0008406
